Curated Gene Ontology annotations of one organism
Evidence codes: IDA direct assay

(+)-epi-alpha-bisabolol biosynthetic process (biological process, GO:1901943)
- J7LH11 ((+)-epi-alpha-bisabolol synthase): involved in, IDA PMID:22867794

(-)-exo-alpha-bergamotene biosynthetic process (biological process, GO:1901940)
- J7LQ09 (Trans-alpha-bergamotene synthase): involved in, IDA PMID:22867794

alpha-copaene biosynthetic process (biological process, GO:1901931)
- J7LP58 (Bifunctional sesquiterpene synthase 1): involved in, IDA PMID:22867794

beta-caryophyllene biosynthetic process (biological process, GO:1901937)
- J7LJN5 (Beta-caryophyllene synthase): involved in, IDA PMID:22867794

bicyclogermacrene biosynthetic process (biological process, GO:1901934)
- J7LMP2 (Bicyclogermacrene synthase): involved in, IDA PMID:22867794

cadinene biosynthetic process (biological process, GO:1901928)
- J7LP58: involved in, IDA PMID:22867794

farnesyl diphosphate catabolic process (biological process, GO:0045339)
- J7LP58: involved in, IDA PMID:22867794
- J7LQ09: involved in, IDA PMID:22867794
- J7LMP2: involved in, IDA PMID:22867794
- J7LH11: involved in, IDA PMID:22867794
- J7LJN5: involved in, IDA PMID:22867794

sesquiterpene synthase activity (molecular function, GO:0010334)
- J7LP58: enables, IDA PMID:22867794
- J7LQ09: enables, IDA PMID:22867794
- J7LMP2: enables, IDA PMID:22867794
- J7LH11: enables, IDA PMID:22867794
- J7LJN5: enables, IDA PMID:22867794

Organism: Phyla dulcis
